microRNA set: glucose homeostasis (GO:0042593)
Species: Mus musculus
Database: miEAA, GO Annotations indirect mature

microRNAs (205):
mmu-miR-3971, mmu-miR-106a-5p, mmu-miR-425-5p, mmu-miR-409-3p, mmu-miR-758-3p, mmu-miR-31-5p, mmu-miR-194-5p, mmu-miR-697, mmu-miR-804, mmu-miR-34b-5p, mmu-miR-1894-5p, mmu-miR-223-3p, mmu-miR-292a-5p, mmu-miR-17-5p, mmu-miR-466k, mmu-miR-669f-3p, mmu-miR-5135, mmu-miR-1192, mmu-miR-1960, mmu-miR-3071-5p, mmu-miR-29a-3p, mmu-miR-350-3p, mmu-miR-1896, mmu-miR-208a-5p, mmu-miR-495-3p,
mmu-miR-511-3p, mmu-miR-466m-3p, mmu-miR-615-5p, mmu-miR-291b-3p, mmu-miR-466l-5p, mmu-miR-153-3p, mmu-miR-149-5p, mmu-miR-344e-3p, mmu-miR-1897-3p, mmu-miR-3065-5p, mmu-miR-125b-5p, mmu-miR-136-5p, mmu-miR-712-5p, mmu-miR-410-3p, mmu-miR-155-5p, mmu-miR-709, mmu-miR-363-5p, mmu-miR-669a-3-3p, mmu-miR-703, mmu-miR-466o-3p, mmu-miR-199a-5p, mmu-miR-5119, mmu-miR-27b-3p, mmu-miR-98-5p, mmu-miR-182-5p,
mmu-miR-466i-3p, mmu-miR-26a-5p, mmu-miR-541-5p, mmu-miR-181a-5p, mmu-miR-466p-5p, mmu-miR-298-5p, mmu-miR-374b-5p, mmu-miR-582-3p, mmu-miR-327, mmu-miR-717, mmu-miR-199a-3p, mmu-miR-212-3p, mmu-miR-297a-5p, mmu-miR-294-5p, mmu-miR-466f-3p, mmu-miR-339-5p, mmu-miR-3473c, mmu-miR-214-3p, mmu-miR-344f-5p, mmu-miR-466n-5p, mmu-miR-7001-3p, mmu-miR-539-5p, mmu-miR-410-5p, mmu-miR-328-3p, mmu-miR-1264-3p,
mmu-miR-670-5p, mmu-let-7i-5p, mmu-miR-496a-3p, mmu-miR-125a-5p, mmu-miR-335-5p, mmu-miR-343, mmu-miR-145a-5p, mmu-miR-466d-5p, mmu-miR-466j, mmu-miR-10a-5p, mmu-miR-15a-5p, mmu-miR-7b-5p, mmu-miR-29b-3p, mmu-miR-30a-5p, mmu-miR-329-3p, mmu-miR-27a-3p, mmu-miR-129-1-3p, mmu-miR-694, mmu-miR-669m-3p, mmu-miR-139-5p, mmu-miR-211-5p, mmu-miR-324-3p, mmu-miR-148a-3p, mmu-miR-532-3p, mmu-miR-467f,
mmu-miR-455-3p, mmu-miR-10b-5p, mmu-miR-24-3p, mmu-miR-466i-5p, mmu-miR-17-3p, mmu-miR-741-3p, mmu-miR-7a-5p, mmu-miR-5101, mmu-miR-181b-5p, mmu-miR-29b-1-5p, mmu-miR-451a, mmu-miR-146a-5p, mmu-miR-142a-3p, mmu-miR-340-5p, mmu-miR-466m-5p, mmu-miR-27a-5p, mmu-miR-335-3p, mmu-miR-181c-3p, mmu-miR-124-3p, mmu-miR-3102-5p, mmu-miR-501-5p, mmu-miR-1198-5p, mmu-miR-3072-3p, mmu-miR-204-5p, mmu-miR-669m-5p,
mmu-miR-122-5p, mmu-miR-342-3p, mmu-miR-9-5p, mmu-miR-669a-3p, mmu-miR-20a-5p, mmu-miR-1199-5p, mmu-miR-1954, mmu-miR-3964, mmu-miR-3089-5p, mmu-miR-132-3p, mmu-miR-344d-3p, mmu-miR-1195, mmu-miR-544-3p, mmu-miR-150-5p, mmu-miR-876-5p, mmu-miR-93-5p, mmu-miR-30b-5p, mmu-miR-875-5p, mmu-miR-1187, mmu-miR-494-3p, mmu-miR-3095-5p, mmu-miR-3082-5p, mmu-miR-101a-3p, mmu-miR-384-3p, mmu-miR-665-3p,
mmu-miR-362-3p, mmu-miR-692, mmu-miR-129-2-3p, mmu-miR-3110-3p, mmu-miR-690, mmu-miR-127-3p, mmu-miR-669c-3p, mmu-miR-107-3p, mmu-miR-1a-3p, mmu-miR-129-5p, mmu-miR-301b-3p, mmu-miR-30d-5p, mmu-miR-295-5p, mmu-miR-143-3p, mmu-miR-466h-5p, mmu-miR-106b-5p, mmu-miR-466e-5p, mmu-miR-291a-3p, mmu-miR-30c-5p, mmu-miR-125a-3p, mmu-miR-3074-2-3p, mmu-miR-384-5p, mmu-miR-1933-3p, mmu-miR-34a-3p, mmu-miR-20b-5p,
mmu-miR-342-5p, mmu-miR-499-5p, mmu-miR-466a-5p, mmu-miR-684, mmu-miR-654-3p, mmu-miR-377-3p, mmu-miR-486a-5p, mmu-miR-128-3p, mmu-miR-714, mmu-miR-706, mmu-miR-3572-3p, mmu-miR-144-3p, mmu-miR-362-5p, mmu-miR-30e-5p, mmu-miR-3472, mmu-miR-210-3p, mmu-let-7b-5p, mmu-miR-19b-3p, mmu-miR-3073a-3p, mmu-miR-1897-5p, mmu-miR-466q, mmu-miR-190a-5p, mmu-miR-290a-5p, mmu-miR-376b-3p, mmu-miR-101b-3p,
mmu-miR-669o-3p, mmu-miR-1968-5p, mmu-miR-96-3p, mmu-miR-369-3p, mmu-miR-375-3p
